# heterotrimeric G-protein complex

Organism: Caenorhabditis elegans
Source: Gene Ontology annotations
Aspect: cellular component
Evidence codes: IBA biological aspect of ancestor; IEA electronic annotation; ISS sequence or structural similarity

Any of a family of heterotrimeric GTP-binding and hydrolyzing proteins; they belong to a superfamily of GTPases that includes monomeric proteins such as EF-Tu and RAS. Heterotrimeric G-proteins consist of three subunits; the alpha subunit contains the guanine nucleotide binding site and possesses GTPase activity; the beta and gamma subunits are tightly associated and function as a beta-gamma heterodimer; extrinsic plasma membrane proteins (cytoplasmic face) that function as a complex to transduce signals from G protein-coupled receptors to an effector protein.

Genes annotated directly (8):
- gpc-1 (Guanine nucleotide-binding protein subunit gamma): part of, IEA; ISS; IBA
- gpa-11 (Guanine nucleotide-binding protein alpha-11 subunit): part of, IBA; ISS PMID:10192394
- gpb-1 (Guanine nucleotide-binding protein subunit beta-1;WD_REPEATS_REGION domain-containing protein): part of, IBA; ISS PMID:8752216
- gpc-2 (G protein gamma domain-containing protein): part of, IEA; IBA
- gpa-17 (G Protein, Alpha subunit): part of, IBA; IEA
- gpa-18 (G Protein, Alpha subunit): part of, IBA; IEA
- gsa-1 (Guanine nucleotide-binding protein G(s) subunit alpha): part of, IBA; IEA
- gpa-16 (Guanine nucleotide-binding protein alpha-16 subunit): part of, IBA; ISS PMID:10192394

Genes annotated directly: part of, IBA (16):
- goa-1 (Guanine nucleotide-binding protein G(o) subunit alpha)
- gpa-1 (Guanine nucleotide-binding protein alpha-1 subunit)
- gpa-10 (Guanine nucleotide-binding protein alpha-10 subunit)
- gpa-12 (Guanine nucleotide-binding protein alpha-12 subunit)
- gpa-13 (Guanine nucleotide-binding protein alpha-13 subunit)
- gpa-14 (Guanine nucleotide-binding protein alpha-14 subunit)
- gpa-15 (Guanine nucleotide-binding protein alpha-15 subunit)
- gpa-2 (Guanine nucleotide-binding protein alpha-2 subunit)
- gpa-3 (Guanine nucleotide-binding protein alpha-3 subunit)
- gpa-4 (Guanine nucleotide-binding protein alpha-4 subunit)
- gpa-5 (Guanine nucleotide-binding protein alpha-5 subunit)
- gpa-6 (Guanine nucleotide-binding protein alpha-6 subunit)
- gpa-7 (Guanine nucleotide-binding protein alpha-7 subunit)
- gpa-8 (Guanine nucleotide-binding protein alpha-8 subunit)
- gpb-2 (Guanine nucleotide-binding protein subunit beta-2)
- odr-3 (Guanine nucleotide-binding protein alpha-17 subunit)

Identifier: GO:0005834
Parent terms: is a plasma membrane protein complex; is a GTPase complex; part of extrinsic component of cytoplasmic side of plasma membrane
